Organism: Drosophila melanogaster
Source: Gene Ontology annotations
Aspect: molecular function
Evidence codes: IBA biological aspect of ancestor; IEA electronic annotation; IMP mutant phenotype; ISS sequence or structural similarity; NAS non-traceable author statement

Genes annotated directly (2):
- CG7544 (uncharacterized protein): enables, ISS; IBA
- Mettl3: enables, IMP PMID:28675155; IEA; ISS; IBA

Complexes and other annotated entities (1):
- N6-methyladenosine methyltransferase complex: enables, NAS PMID:34145251

GO term: mRNA m(6)A methyltransferase activity
Catalysis of the reaction: an adenosine in mRNA + S-adenosyl-L-methionine = an N(6)-methyladenosine in mRNA + H+ + S-adenosyl-L-homocysteine. This activity is the methylation of adenines in mRNA with the consensus sequence RRACH, where R is a purine, and H is C, A, or U.
Identifier: GO:0001734
Synonyms: mRNA (N6-adenosine)-methyltransferase activity
Parent terms: is a mRNA methyltransferase activity
